GO term: spliceosomal complex assembly
Species: Mus musculus
Database: Gene Ontology annotations
Description: The aggregation, arrangement and bonding together of a spliceosomal complex, a ribonucleoprotein apparatus that catalyzes nuclear mRNA splicing via transesterification reactions.
Identifier: GO:0000245
Parent terms: is a protein-RNA complex assembly; part of mRNA splicing, via spliceosome
Child terms with annotated genes: mRNA branch site recognition (48); mRNA splice site recognition (221); U2-type prespliceosome assembly (6)
Aspect: biological process
Evidence codes: IBA biological aspect of ancestor; IDA direct assay; IEA electronic annotation; IMP mutant phenotype; ISO sequence orthology; ISS sequence or structural similarity

Genes annotated directly (18):
- Scaf11 (SR-related CTD-associated factor 11): involved in, IBA; IEA; ISO
- Sf3b1 (splicing factor 3b, subunit 1): involved in, IEA; ISS; IBA; ISO
- Srpk1 (serine/arginine-rich protein specific kinase 1): involved in, IBA
- Ncbp1 (nuclear cap binding protein subunit 1): involved in, IEA; ISO
- Gemin2 (gem nuclear organelle associated protein 2): involved in, IEA
- Zrsr2 (zinc finger (CCCH type), RNA binding motif and serine/arginine rich 2): involved in, ISS
- Gemin6 (gem nuclear organelle associated protein 6): involved in, IEA
- Srpk2 (serine/arginine-rich protein specific kinase 2): involved in, IDA PMID:9446799; IBA; IEA; ISO
- U2af2 (U2 small nuclear ribonucleoprotein auxiliary factor (U2AF) 2): involved in, IBA
- Rsrp1 (arginine/serine rich protein 1): involved in, ISS; IEA; ISO
- Rbm5 (RNA binding motif protein 5): involved in, ISS; IEA; ISO
- Srpk3 (serine/arginine-rich protein specific kinase 3): involved in, IBA
- Prpf19 (pre-mRNA processing factor 19): involved in, IEA; ISO
- Gcfc2 (GC-rich sequence DNA binding factor 2): involved in, ISS; IEA; ISO
- Cwf19l2 (CWF19 like cell cycle control factor 2): acts upstream of or within, IMP PMID:38889293
- Crnkl1 (crooked neck pre-mRNA splicing factor 1): involved in, ISS; IBA; IEA; ISO
- Usp39 (ubiquitin specific peptidase 39): involved in, IEA; ISS; IBA; ISO
- Ddx39b (DEAD box helicase 39b): involved in, IEA; ISO

Further genes annotated to more specific terms (275):
Celf1, Celf2, Celf3, Celf4, Celf5, Celf6, Ddx42, Ddx46, Gm22031, Gm22042, Gm22043, Gm22054, Gm22073, Gm22082, Gm22105, Gm22126, Gm22145, Gm22155, Gm22177, Gm22220, Gm22248, Gm22283, Gm22350, Gm22361, Gm22423,
Gm22451, Gm22456, Gm22472, Gm22507, Gm22513, Gm22534, Gm22656, Gm22658, Gm22713, Gm22738, Gm22739, Gm22741, Gm22809, Gm22810, Gm22826, Gm22847, Gm22866, Gm22868, Gm22945, Gm22958, Gm22970, Gm22973, Gm22978, Gm22979, Gm22984,
Gm23000, Gm23021, Gm23022, Gm23031, Gm23039, Gm23040, Gm23050, Gm23054, Gm23099, Gm23100, Gm23101, Gm23109, Gm23118, Gm23206, Gm23226, Gm23230, Gm23238, Gm23239, Gm23240, Gm23249, Gm23260, Gm23294, Gm23303, Gm23322, Gm23330,
Gm23336, Gm23345, Gm23376, Gm23405, Gm23435, Gm23441, Gm23447, Gm23458, Gm23464, Gm23467, Gm23470, Gm23485, Gm23494, Gm23497, Gm23502, Gm23509, Gm23510, Gm23511, Gm23517, Gm23518, Gm23540, Gm23628, Gm23661, Gm23664, Gm23680,
Gm23686, Gm23692, Gm23727, Gm23735, Gm23737, Gm23738, Gm23741, Gm23744, Gm23788, Gm23796, Gm23838, Gm23845, Gm23850, Gm23879, Gm23887, Gm23895, Gm23907, Gm23928, Gm23972, Gm23980, Gm24004, Gm24030, Gm24032, Gm24036, Gm24037,
Gm24038, Gm24041, Gm24046, Gm24056, Gm24136, Gm24145, Gm24152, Gm24192, Gm24200, Gm24251, Gm24274, Gm24291, Gm24305, Gm24405, Gm24409, Gm24446, Gm24497, Gm24524, Gm24525, Gm24526, Gm24547, Gm24621, Gm24622, Gm24623, Gm24624,
Gm24626, Gm24666, Gm24671, Gm24691, Gm24725, Gm24763, Gm24764, Gm24788, Gm24831, Gm24833, Gm24840, Gm24890, Gm24922, Gm24924, Gm24929, Gm24940, Gm24977, Gm25004, Gm25005, Gm25007, Gm25052, Gm25097, Gm25106, Gm25115, Gm25124,
Gm25130, Gm25134, Gm25140, Gm25184, Gm25189, Gm25201, Gm25202, Gm25259, Gm25260, Gm25280, Gm25308, Gm25309, Gm25338, Gm25360, Gm25411, Gm25421, Gm25475, Gm25481, Gm25489, Gm25513, Gm25514, Gm25515, Gm25541, Gm25542, Gm25560,
Gm25572, Gm25581, Gm25587, Gm25589, Gm25627, Gm25630, Gm25650, Gm25682, Gm25699, Gm25703, Gm25704, Gm25721, Gm25728, Gm25730, Gm25783, Gm25785, Gm25796, Gm25813, Gm25818, Gm25831, Gm25887, Gm25926, Gm25938, Gm25939, Gm26007,
Gm26020, Gm26044, Gm26046, Gm26057, Gm26105, Gm26108, Gm26110, Gm26121, Gm26126, Gm26146, Gm26150, Gm26244, Gm26249, Gm26256, Gm26263, Gm26264, Gm26312, Gm26316, Gm26357, Gm26361, Gm26442, Gm26473, Gm26505, Htatsf1, Isy1,
Khdc4, Luc7l, Luc7l2, Luc7l3, Mbnl1, Nol3, Prpf39, Psip1, Ptbp2, Puf60, Rbmx, Rnu11, Rnu12, Setx, Sf3a1, Sf3a2, Sf3a3, Sfswap, Slu7, Snrpc, Srsf1, Srsf10, Srsf12, Srsf6, Ythdc1
